MBIP (Homo sapiens): relations recorded in MSigDB transcription factor motif sets

MBIP has its expression controlled by ATF2; CEBPB; CREB1; MEF2A; NR3C1; POU2F1.